Organism: Drosophila melanogaster
Source: FlyBase phenotype annotations (phenotypic class, or the anatomical structure affected)

Genes whose perturbation gives this phenotype (4):
- ftz-f1 (ftz transcription factor 1): ftz-f1<209> PMID:14654217
- Ubx (Ultrabithorax): Ubx<Ia.hs> PMID:7498738; Ubx<Ia.hs> (embryonic stage, heat sensitive) PMID:2105847; Ubx<IVa.hs> (embryonic stage, heat sensitive) PMID:2105847; 3 more
- eIF4A (eukaryotic translation initiation factor 4A): eIF4A<162-18> PMID:8455559; eIF4A<162-8> PMID:8455559; eIF4A<162-7> PMID:8455559; 1 more
- ftz (fushi tarazu): ftz<11> PMID:1349523; ftz<unspecified>; ftz<7> PMID:1349523; 2 more

Phenotype: parasegment 2
Embryonic metameric unit comprising the posterior compartment of the maxillary segment and the anterior compartment of the labial segment.
Identifier: FBbt:00000140
Parent terms: is a parasegment
